Organism: Canis lupus familiaris
Source: Gene Ontology annotations
Aspect: biological process
Evidence codes: IBA biological aspect of ancestor; IEA electronic annotation; ISS sequence or structural similarity

Genes annotated directly (3):
- PLXNA1 (plexin A1): involved in, IBA
- ARHGAP35 (Rho GTPase activating protein 35): involved in, ISS; IEA
- EPHA4 (EPH receptor A4): involved in, IEA

Further genes annotated to more specific terms (138):
- NFASC (neurofascin)
- OTX2 (orthodenticle homeobox 2)
- HMCN1 (hemicentin 1)
- LHX1 (LIM homeobox 1)
- MUSK (muscle associated receptor tyrosine kinase)
- CNTN6 (contactin 6)
- SEMA3F (semaphorin 3F)
- NEO1 (neogenin 1)
- SPEGNB (SPEG neighbor)
- SEMA3A (semaphorin 3A)
- SEMA4C (semaphorin 4C)
- EPHB1 (EPH receptor B1)
- SEMA4D (semaphorin 4D)
- EPHA3 (EPH receptor A3)
- TENM2 (teneurin transmembrane protein 2)
- PTPRH (protein tyrosine phosphatase receptor type H)
- PTPRO (protein tyrosine phosphatase receptor type O)
- DAG1 (dystroglycan 1)
- LAMB4 (laminin subunit beta 4)
- CDK5R1 (cyclin dependent kinase 5 regulatory subunit 1)
- RIC1 (RIC1 homolog, RAB6A GEF complex partner 1)
- CNTN3 (contactin 3)
- EPHA5 (EPH receptor A5)
- DSCAM (DS cell adhesion molecule)
- A0A8I3RVQ1
- DRAXIN (dorsal inhibitory axon guidance protein)
- A0A8I3S159
- FLRT3 (fibronectin leucine rich transmembrane protein 3)
- EPHB4 (EPH receptor B4)
- SEMA6A (semaphorin 6A)
- NFIB (nuclear factor I B)
- NOTCH1 (notch receptor 1)
- EPHA2 (EPH receptor A2)
- LAMA2 (laminin subunit alpha 2)
- NRP2 (neuropilin 2)
- UNC5D (unc-5 netrin receptor D)
- UNC5B (unc-5 netrin receptor B)
- CNTN1 (contactin 1)
- SEMA3D (semaphorin 3D)
- CHN1 (chimerin 1)
- LAMA3 (laminin subunit alpha 3)
- NRP1 (neuropilin 1)
- NTN5 (netrin 5)
- TUBB3 (tubulin beta 3 class III)
- EPHB2 (EPH receptor B2)
- EFNA2 (ephrin A2)
- EFNA4 (ephrin A4)
- SLIT1 (slit guidance ligand 1)
- NTN3 (netrin 3)
- PALLD (palladin, cytoskeletal associated protein)
- NTN4 (netrin 4)
- A0A8I3Q597
- EFNA5 (ephrin A5)
- SEMA5A (semaphorin 5A)
- DSCAML1 (DS cell adhesion molecule like 1)
- EDN1 (endothelin 1)
- ALCAM (activated leukocyte cell adhesion molecule)
- GAP43 (growth associated protein 43)
- MYCBP2 (MYC binding protein 2)
- ROBO1 (roundabout guidance receptor 1)
- A0A8I3RV69
- SEMA3B (semaphorin 3B)
- NOTCH2 (notch receptor 2)
- SEMA4B (semaphorin 4B)
- EFNA1 (ephrin A1)
- EPHB6 (EPH receptor B6)
- EPHA7 (EPH receptor A7)
- UNC5C (unc-5 netrin receptor C)
- KALRN (kalirin RhoGEF kinase)
- SEMA5B (semaphorin 5B)
- NRCAM (neuronal cell adhesion molecule)
- MYOT (myotilin)
- EPHA8 (EPH receptor A8)
- PLXNA4 (plexin A4)
- PTK7 (protein tyrosine kinase 7 (inactive))
- EPHB3 (EPH receptor B3)
- RAC1 (Rac family small GTPase 1)
- CNTN4 (contactin 4)
- SEMA4G (semaphorin 4G)
- PTPRJ (protein tyrosine phosphatase receptor type J)
- TENM4 (teneurin transmembrane protein 4)
- EFNB3 (ephrin B3)
- BOC (BOC cell adhesion associated, oncogene regulated)
- A0A8I3NQL9
- LAMC1 (laminin subunit gamma 1)
- PPP1R8 (protein phosphatase 1 regulatory subunit 8)
- LAMC3 (laminin subunit gamma 3)
- CNTN2 (contactin 2)
- ENAH (ENAH actin regulator)
- SEMA3C (semaphorin 3C)
- SEMA4A (semaphorin 4A)
- EPHA10 (EPH receptor A10)
- LAMA1 (laminin subunit alpha 1)
- UNC5A (unc-5 netrin receptor A)
- CSF1R (colony stimulating factor 1 receptor)
- EFNA3 (ephrin A3)
- CYFIP2 (cytoplasmic FMR1 interacting protein 2)
- ARK2C (arkadia (RNF111) C-terminal like ring finger ubiquitin ligase 2C)
- MDGA2 (MAM domain containing glycosylphosphatidylinositol anchor 2)
- A0A8I3S197
- BSG (basigin)
- TENM3 (teneurin transmembrane protein 3)
- MDGA1 (MAM domain containing glycosylphosphatidylinositol anchor 1)
- ARHGEF25 (Rho guanine nucleotide exchange factor 25)
- PLXNA3 (plexin A3)
- EFNB2 (ephrin B2)
- SEMA3G (semaphorin 3G)
- IGFALS (insulin like growth factor binding protein acid labile subunit)
- LAMB2 (laminin subunit beta 2)
- SEMA3E (semaphorin 3E)
- VASP (vasodilator stimulated phosphoprotein)
- DCC (DCC netrin 1 receptor)
- SDK2 (sidekick cell adhesion molecule 2)
- GDNF (glial cell derived neurotrophic factor)
- EDNRA (endothelin receptor type A)
- NPTN (neuroplastin)
- ROBO4 (roundabout guidance receptor 4)
- NELL2 (neural EGFL like 2)
- WNT5A (Wnt family member 5A)
- SEMA7A (semaphorin 7A)
- FZD3 (frizzled class receptor 3)
- SEMA6C (semaphorin 6C)
- EFNB1 (ephrin B1)
- LGI1 (leucine rich glioma inactivated 1)
- LAMB3 (laminin subunit beta 3)
- SEMA6B (semaphorin 6B)
- TRIO (trio Rho guanine nucleotide exchange factor)
- CNTN5 (contactin 5)
- LOC119881742 (receptor-type tyrosine-protein phosphatase F-like)
- SEMA6D (semaphorin 6D)
- SMO (smoothened, frizzled class receptor)
- EPHA1 (EPH receptor A1)
- SLIT3 (slit guidance ligand 3)
- NTN1 (netrin 1)
- LAMC2 (laminin subunit gamma 2)
- SLIT2 (slit guidance ligand 2)
- SEMA4F (ssemaphorin 4F)
- LAMB1 (laminin subunit beta 1)

GO term: neuron projection guidance
The process in which the migration of a neuron projection is directed to a specific target site in response to a combination of attractive and repulsive cues.
Identifier: GO:0097485
Synonyms: neuron process guidance; neuron protrusion guidance; neuronal cell projection guidance
Parent terms: is a neuron projection development; part of neuron projection morphogenesis
Child terms with annotated genes: axon guidance (140); sympathetic neuron projection guidance (2)
